# NMS-P715

Organism: Homo sapiens
Source: Probes & Drugs

Targets (7):
- CSNK2A1 (casein kinase 2 alpha 1): biochemical pActivity 5.24
- CSNK2A2 (casein kinase 2 alpha 2): biochemical pActivity 5.24
- CSNK2A3 (casein kinase 2 alpha 3): biochemical pActivity 5.24
- CSNK2B (casein kinase 2 beta): biochemical pActivity 5.24
- MELK (maternal embryonic leucine zipper kinase): biochemical pActivity 5.22
- NEK6 (NIMA related kinase 6): biochemical pActivity 5.22
- TTK (TTK protein kinase): inhibitor; biochemical pActivity 6.74; cellular pActivity 6.08
